Organism: Bos taurus
Source: Gene Ontology annotations
Aspect: molecular function
Evidence codes: IEA electronic annotation

Genes annotated directly (1):
- SLC50A1 (solute carrier family 50 member 1): enables, IEA

Further genes annotated to more specific terms (19):
SLC23A2 SLC2A3 SLC2A4 SLC2A12 SLC2A1 SLC45A1 SLC5A3 SLC2A8 SLC5A9 FDFT1 SLC2A11 SLC2A5 SLC2A9 SLC5A1 LOC538810 SLC5A10 SLC2A10 SLC5A11 SLC2A2

GO term: sugar transmembrane transporter activity
Enables the transfer of a sugar from one side of a membrane to the other. A sugar is any member of a class of sweet, water-soluble, crystallizable carbohydrates, which are the monosaccharides and smaller oligosaccharides.
Identifier: GO:0051119
Parent terms: is a carbohydrate transmembrane transporter activity
Child terms with annotated genes: monosaccharide transmembrane transporter activity (19)
